# regulation of T-helper 2 cell differentiation

Organism: Homo sapiens
Source: Harmonizome dataset GO Biological Process Annotations 2023
Set type: biological process
Association: gene-biological process associations from curated gene annotations
Measurement: association by literature curation

Any process that modulates the frequency, rate or extent of T-helper 2 cell differentiation. (Gene Ontology, GO_0045628)

Genes (8):
- ANXA1 (annexin A1)
- CD86 (CD86 molecule)
- IL18 (interleukin 18)
- NLRP3 (NLR family pyrin domain containing 3)
- PRKCZ (protein kinase C zeta)
- RARA (retinoic acid receptor alpha)
- SOCS5 (suppressor of cytokine signaling 5)
- TNFSF4 (TNF superfamily member 4)

Link: http://amigo.geneontology.org/amigo/term/GO_0045628
